# Abnormal dermatoglyphics

Organism: Homo sapiens
Source: Human Phenotype Ontology gene annotations

An abnormality of dermatoglyphs (fingerprints), which are present on fingers, palms, toes, and soles.

Genes with this phenotype in their diseases (54):
- APC (APC regulator of Wnt signaling pathway): Cenani-Lenz syndrome (ORPHA:3258, occasional)
- BAZ1B (bromodomain adjacent to zinc finger domain 1B): Williams syndrome (ORPHA:904, occasional)
- BRAF (B-Raf proto-oncogene, serine/threonine kinase): Noonan syndrome (ORPHA:648, frequent)
- BUD23 (BUD23 rRNA methyltransferase and ribosome maturation factor): Williams syndrome (ORPHA:904, occasional)
- CBL (Cbl proto-oncogene): Noonan syndrome (ORPHA:648, frequent)
- CCDC32 (coiled-coil domain containing 32): cardiofacioneurodevelopmental syndrome (OMIM:619123, 1/2)
- CLIP2 (CAP-Gly domain containing linker protein 2): Williams syndrome (ORPHA:904, occasional)
- COL25A1 (collagen type XXV alpha 1 chain): Neurogenic arthrogryposis multiplex congenita (ORPHA:1143, occasional)
- DHCR7 (7-dehydrocholesterol reductase): Smith-Lemli-Opitz syndrome (ORPHA:818, very frequent)
- DHODH (dihydroorotate dehydrogenase (quinone)): Postaxial acrofacial dysostosis (ORPHA:246, very frequent)
- DNAJC30 (DnaJ heat shock protein family (Hsp40) member C30): Williams syndrome (ORPHA:904, occasional)
- EIF4H (eukaryotic translation initiation factor 4H): Williams syndrome (ORPHA:904, occasional)
- ELN (elastin): Williams syndrome (ORPHA:904, occasional)
- ERGIC1 (endoplasmic reticulum-golgi intermediate compartment 1): Neurogenic arthrogryposis multiplex congenita (ORPHA:1143, occasional)
- FKBP6 (FKBP prolyl isomerase family member 6 (inactive)): Williams syndrome (ORPHA:904, occasional)
- GPKOW (G-patch domain and KOW motifs): Lethal intrauterine growth restriction-cortical malformation-congenital contractures syndrome (ORPHA:2570, occasional)
- GTF2I (general transcription factor IIi): Williams syndrome (ORPHA:904, occasional)
- GTF2IRD1 (GTF2I repeat domain containing 1): Williams syndrome (ORPHA:904, occasional)
- GTF2IRD2 (GTF2I repeat domain containing 2): Williams syndrome (ORPHA:904, occasional)
- HOXA13 (homeobox A13): Hand-foot-genital syndrome (ORPHA:2438, frequent)
- HRAS (HRas proto-oncogene, GTPase): Costello syndrome (ORPHA:3071, frequent)
- KDM6A (lysine demethylase 6A): Kabuki syndrome (ORPHA:2322, very frequent)
- KMT2D (lysine methyltransferase 2D): Kabuki syndrome (ORPHA:2322, very frequent)
- KRAS (KRas proto-oncogene, GTPase): Noonan syndrome (ORPHA:648, frequent)
- LIMK1 (LIM domain kinase 1): Williams syndrome (ORPHA:904, occasional)
- LRP4 (LDL receptor related protein 4): Cenani-Lenz syndrome (ORPHA:3258, occasional)
- LZTR1 (leucine zipper like post translational regulator 1): Noonan syndrome (ORPHA:648, frequent)
- METTL27 (methyltransferase like 27): Williams syndrome (ORPHA:904, occasional)
- MRAS (muscle RAS oncogene homolog): Noonan syndrome (ORPHA:648, frequent)
- NCF1 (neutrophil cytosolic factor 1): Williams syndrome (ORPHA:904, occasional)
- NECTIN1 (nectin cell adhesion molecule 1): Cleft lip/palate-ectodermal dysplasia syndrome (ORPHA:3253, occasional)
- NRAS (NRAS proto-oncogene, GTPase): Noonan syndrome (ORPHA:648, frequent)
- PIGL (phosphatidylinositol glycan anchor biosynthesis class L): CHIME syndrome (ORPHA:3474, very frequent)
- PTPN11 (protein tyrosine phosphatase non-receptor type 11): Noonan syndrome (ORPHA:648, frequent)
- RAB3GAP1 (RAB3 GTPase activating protein catalytic subunit 1): Cataract-intellectual disability-hypogonadism syndrome (ORPHA:1387, very frequent)
- RAB3GAP2 (RAB3 GTPase activating non-catalytic protein subunit 2): Cataract-intellectual disability-hypogonadism syndrome (ORPHA:1387, very frequent)
- RAF1 (Raf-1 proto-oncogene, serine/threonine kinase): Noonan syndrome (ORPHA:648, frequent)
- RASA2 (RAS p21 protein activator 2): Noonan syndrome (ORPHA:648, frequent)
- RB1 (RB transcriptional corepressor 1): Monosomy 13q14 syndrome (ORPHA:1587, frequent)
- RFC2 (replication factor C subunit 2): Williams syndrome (ORPHA:904, occasional)
- RIT1 (Ras like without CAAX 1): Noonan syndrome (ORPHA:648, frequent)
- RRAS (RAS related): Noonan syndrome (ORPHA:648, frequent)
- RRAS2 (RAS related 2): Noonan syndrome (ORPHA:648, frequent)
- SALL4 (spalt like transcription factor 4): IVIC syndrome (ORPHA:2307, frequent)
- SCYL2 (SCY1 like pseudokinase 2): Neurogenic arthrogryposis multiplex congenita (ORPHA:1143, occasional)
- SLC25A24 (solute carrier family 25 member 24): Progeroid syndrome, Petty type (ORPHA:2963, very frequent)
- SMARCAD1 (SNF2 related chromatin remodeling ATPase with DExD box 1): Absence of fingerprints-congenital milia syndrome (ORPHA:1658, very frequent)
- SOS1 (SOS Ras/Rac guanine nucleotide exchange factor 1): Noonan syndrome (ORPHA:648, frequent)
- SOS2 (SOS Ras/Rho guanine nucleotide exchange factor 2): Noonan syndrome (ORPHA:648, frequent)
- SPRED2 (sprouty related EVH1 domain containing 2): Noonan syndrome (ORPHA:648, frequent)
- STX1A (syntaxin 1A): Williams syndrome (ORPHA:904, occasional)
- TBL2 (transducin beta like 2): Williams syndrome (ORPHA:904, occasional)
- TMEM270 (transmembrane protein 270): Williams syndrome (ORPHA:904, occasional)
- VPS37D (VPS37D subunit of ESCRT-I): Williams syndrome (ORPHA:904, occasional)

Further genes annotated to more specific terms (285):
TNNT3, RTL1, EBF3, NALCN, MSL3, PEX19, ZFX, FGF9, IFT57, CPLX1, FIG4, PEX6, CILK1, CREBBP, ARID2, FBXO28, NEXMIF, ADAMTSL1, TWIST1, UBE3B, RIN2, COX7B, FBXO11, TBX5, PEX10,
SMPD4, STAG1, DDX11, DOK7, BCL11A, ARL3, TRPS1, NSD1, EP300, PPP3CA, NGLY1, RERE, COX14, MEG3, EHMT1, DIS3L2, TAF4, NOG, FOXP1, WAC, CHD7, GLE1, MEGF8, HYAL2, H3-3A,
LTBP1, SPOUT1, STXBP1, GLDN, PNPLA6, TCF4, COG1, ATR, DHX30, AFF3, DPH1, SEPSECS, GJA8, PIGA, TP63, CCNQ, GJA5, PEX12, PEPD, IGF1, ZMYM2, FGD1, BCOR, PLOD3, PKDCC,
B4GALT7, ADNP, FEM1B, GON4L, MAGEL2, SLC25A12, TGDS, RPS23, MED25, HDAC4, CLCN7, ARID1B, SHOC2, NXN, IFT122, POLR1A, TBL1XR1, GDF5, UFC1, PUF60, TNNI2, PEX1, SET, ASXL1, WDR83OS,
TMEM147, FGFR3, CHST14, CDK10, XPO1, CKAP2L, PIEZO2, ROR2, HDAC8, NBAS, LTBP4, MTFMT, SMOC1, PGM2L1, KAT6B, CDC42BPB, BRF1, DOCK6, KRT14, PEX14, TSEN15, VAC14, MAP2K1, RPL10, GRIN1,
SMC5, SMAD2, TAF6, LETM1, TSEN54, NUP188, AUTS2, WHCR, MAP3K7, GLYCTK, SMC1A, PEX26, PRR12, CSGALNACT1, WDR37, DLK1, CCT3, NIPBL, REL, MEF2C, LIFR, NUP88, CCBE1, PEX16, GNB2,
NDUFB11, NAA20, CSNK2A1, SLC39A13, RAD21, RBM10, MYOD1, B3GLCT, CTBP1, G6PC3, CEP57, FAM177A1, ASXL2, DPAGT1, BHLHA9, RAB11B, TELO2, LMX1B, DSE, JARID2, CRNKL1, SLC18A3, HNRNPK, PEX2, TRIM37,
TOP2B, H4C9, DEPDC5, AHDC1, EXT1, ALDH6A1, NSDHL, CD96, TYMS, DMRT2, KCNH1, MTX2, KCNN3, KCNK9, FILIP1, PEX5, DPYD, SMARCA2, TASP1, BMPR1B, POLRMT, PTPRF, TPM2, TFAP2A, BICD2,
RNU4-2, CTCF, SPRTN, XYLT1, MTOR, KDM6B, MAP2K2, UBR7, SMC3, HCCS, PEX13, TM2D3, ATP6V1A, RNU4ATAC, SPTBN1, TUBA1A, KDM4B, RAPSN, EXTL3, DLX4, TBX4, NUP107, MAU2, NAA10, ZNF292,
KATNB1, LONP1, FGFR2, RPS6KA3, FLNA, PLAA, IFT43, ESCO2, MYH3, BRD4, VPS51, ZNF462, TBCK, PDHA1, YY1, PPP2CA, VPS33A, TRIM8, THOC2, TRIO, SMS, RIPK4, SETBP1, TOE1, GPR101,
VPS13B, PEX11B, PACS1, MUSK, CHST3, PIGS, AIP, PEX3, RFC4, TSEN2, MCTP2, OTUD5, GDF6, MED12, CEP55, SPECC1L, ATP6V0A2, PPP2R3C, TSEN34, MAP1B, KIF21A, TCF12, NSD2, CDK19, BMP4,
ANKRD11, COL17A1, GTF3C3, RNU5B-1, ITCH, ATP6V1B2, DPH2, ASXL3, UBR1, FGFRL1

Identifier: HP:0007477
Synonyms: Abnormal fingerprints; Dermatoglyphic abnormalities
Parent terms: is a Regional abnormality of skin
Child terms with annotated genes: Abnormal palmar dermatoglyphics (292); Adermatoglyphia (4); Palmoplantar cutis gyrata (2)
